Organism: Rattus norvegicus
Source: miRDB v6.0
Method: targets predicted by MirTarget, scored from 50 to 100; a score above 80 is most likely real

Predicted targets, score 80 to 90 (37):
Mms19 Myocd Fahd1 Nipa2 Zfp609 Ccna2 Fbxo3 Gprc5b Lrrc71 Fzd4 Rab35 Esr2 Dazap1 Thrb Cbx2 Akap6 Tsc22d2 Ube2z Ascl2 Pcdh19 Cxxc5 Ppp1r3a Ccdc28a 6030498E09Rikl Agpat3
Fhip1b Pkp1 Hpgd Slc16a7 Aff4 Cbr4 Akap13 Syt5 Cgnl1 Trim59 Gba2 Laptm4a

Predicted targets, score 90 to 100 (25):
Ddah1, Foxj3, Cc2d1a, Rims1, Pkd2, Bicral, Clock, Klf3, Diaph3, Pdgfra, Trhde, Bbs4, Kcna4, Mecom, Ash1l, Reck, Gxylt1, Elmod2, Inpp5j, Pigr, Dnajc6, Elovl7, Tbxt, Slc31a1, Rassf3

microRNA: rno-miR-219a-5p
